Organism: Mus musculus
Source: Gene Ontology annotations
Aspect: biological process
Evidence codes: IBA biological aspect of ancestor

Genes annotated directly (1):
- Xpr1 (xenotropic and polytropic retrovirus receptor 1): involved in, IBA

GO term: phosphate ion export across plasma membrane
The directed movement of phosphate ions (Pi) from inside of a cell, across the plasma membrane and into the extracellular region.
Identifier: GO:0180029
Parent terms: is a phosphate ion transmembrane transport; is a export across plasma membrane
